Organism: Homo sapiens
Source: Harmonizome dataset GeneRIF Biological Term Annotations
Set type: biological term
Association: gene-biological term associations from literature-supported statements describing functions of genes
Measurement: association by literature curation

Genes (266):
SOCS1, ABCC4, CDH3, ABCB4, CXCR3, YAP1, CFTR, DPYD, SIGLEC1, SERPINA1, LSM14A, EBAG9, AQP1, CRP, CNR2, CFC1, IL33, MMP14, MUC4, PPARGC1A, ICAM1, SOX17, SLC4A2, ASPH, PTGER4,
MSH2, GGT1, MGMT, VTCN1, ARRB1, HOXB7, ABCG5, PKM, TYMS, HGF, CX3CL1, TNFSF4, GDF2, ADD3, CLDN18, HNF1A, BCL2L11, HLA-DPB1, TFF3, LEP, NR1H4, ATM, FCGR3A, FAS, CXCL16,
KCNN4, SQSTM1, NOS2, HAMP, TLR4, EGFR, TYK2, NOD1, CHUK, TGFBR2, LAMP2, HLA-DQB1, NOS3, ERCC1, SLC23A1, PIK3CA, IL12A, IL1B, TIMP1, MICA, CLU, GAST, ADIPOQ, DEFB1, KRT19,
GOT1, ITGB2, NOTCH1, FASLG, TNFRSF11B, PLAAT4, VEGFA, MMP7, SLC2A2, CD14, IHH, SHH, GSTP1, CYP2C19, MIF, CD4, NHERF1, TNFSF13B, PKHD1, LTA, P2RY2, HES1, TNFRSF10B, IL7R, CNR1,
GPT2, SELE, ALPP, SLC10A1, IL32, ALB, KRT7, TRAF1, SLC7A5, MMP9, CCR2, CTLA4, AGR2, ESR2, FOXO1, HLA-DRB1, ITGAL, DEFB4A, RRAS, BRAF, TNFSF9, CYP7A1, ERBB2, LGR4, CAMP,
LAMC2, IL12RB2, SLC23A2, NUP210, CDKN1B, FUT2, TGFB1, ABCB11, ITGAV, FN1, SERPINB5, KRT18, APOA1, DNMT3B, TP53, CCN2, ENTPD2, PTPN22, MIR506, JAG1, MYOD1, OCLN, PDHX, CDKN1A, CD44,
SMAD4, CDC42, MAPK1, GPBAR1, ABCG8, HLA-DRB4, SPP1, RAB7A, WNT1, TFF2, NPC1L1, CD40LG, CD27, CCL2, DLAT, FGD4, NEK2, COMMD1, CXCL10, RRM1, SHBG, FOXP3, NPC1, IGF2BP3, AR,
RUNX3, GHRL, PDGFB, ATP5F1A, S100A9, VDR, APOB, CADM1, CDH1, S100A4, PTGS2, SPARC, RBFOX1, CX3CR1, TNFRSF10A, TJP1, IGF1R, CD38, AQP5, CDK10, TERT, BMI1, NQO1, IL23A, CLDN4,
SPIB, MAPK14, MME, STAT4, CCK, ICOS, ESR1, DBT, CCR5, ANXA2, TNFSF15, MUC2, IL18, MX1, IL6, IL17A, TNFSF10, KRT8, MYOG, TLR3, HNF4A, ACE, PLA2G2A, CXCL9, DMBT1,
LAMB3, CAV1, PPARG, MYD88, CD1D, ATP7B, SIAE, MIR21, AZU1, MSLN, MMP2, TLR2, IL2RA, IFNG, CAV2, ESRRG, CDKN2A, FCRL3, CEACAM6, ENTPD1, PRF1, SLC17A9, BAX, PRTN3, NCAM1,
CXCL8, IL4, TNFSF13, IDO1, GNLY, STAT3, SLC22A1, CD24, CLEC16A, MUC5AC, KRAS, KDR, TNF, PROM1, MARCKS, TIMP3

Set: biliary
